theca of tertiary follicle
Mus musculus, Alliance of Genome Resources curated wild-type expression

Identifier: EMAPA:30769
Parent terms: part of ovary tertiary follicle
Aspect: anatomical structure

Genes expressed here (2):
- Col6a1 (collagen, type VI, alpha 1): (TS28, RNA in situ)
- Myh11 (myosin, heavy polypeptide 11, smooth muscle): (TS28, RNA in situ)
